FMN transmembrane transporter activity
Aspergillus nidulans FGSC A4, Gene Ontology annotations

Enables the directed movement of flavine mononucleotide (FMN) from one side of a membrane to the other.

Identifier: GO:0044610
Synonyms: flavine mononucleotide transmembrane transporter activity
Parent terms: is a nucleotide transmembrane transporter activity; is a carbohydrate derivative transmembrane transporter activity
Aspect: molecular function
Evidence codes: IBA biological aspect of ancestor

Genes annotated directly (1):
- pmp47 (putative peroxisomal membrane protein Pmp47): enables, IBA
